Tarsal tunnel syndrome
Homo sapiens, Enrichr library Rare Diseases AutoRIF Gene Lists

Set type: genes associated with a disease
Resource: https://amp.pharm.mssm.edu/geneshot/

Genes (27):
ADM, AFP, ASL, BCR, BOC, CAST, COIL, FAS, HAL, HP, KY, LBP, LEPR, MAL, MARCO, MARS1, NAPB, NMS, POLE, POMC, PRKN, PTN, RAN, SKI, SPN,
SRI, TTR
